Organism: Homo sapiens
Source: DisGeNET, all sources
Class: Disease or Syndrome

Score 0.1 to 0.3 (2):
NRXN1, CNTNAP2

Score below 0.1, mostly text-mined (14):
TGM2, IFNG, CD48, HLA-DQA1, IGFALS, IL1A, IL1B, IL17A, MYO9B, PI3, SOD1, ACAD8, TGM6, CCR2

Disease: Gluten intolerance
UMLS: C4317045
